Drugs and their targets in the Therapeutic Target Database (DSigDB)
Organism: Homo sapiens

CHEMBL27669: inhibitor of RYR1, RYR3, RYR2
CHEMBL416926: inhibitor of RYR1, RYR3, RYR2
CHEMBL28383: inhibitor of RYR1, RYR3, RYR2
glycylryanodine: inhibitor of RYR1, RYR3, RYR2
ryanodine: antagonist of RYR1, RYR3, RYR2
anhydroryanidine: inhibitor of RYR1, RYR3, RYR2
(S)-FTY720P: inhibitor of S1PR1
SureCN1454408: drug s of S1PR1
CHEMBL224703: inhibitor of S1PR1
CHEMBL1095833: drug s of S1PR1
CHEMBL184349: inhibitor of S1PR1
3-amino-5-(4-octylphenyl)pentanoic Acid: inhibitor of S1PR1
CHEMBL334213: inhibitor of S1PR1
CHEMBL118860: inhibitor of S1PR1
Fingolimod: modulator of S1PR1; drug s of S1PR1
BAF-312: drug s of S1PR1
CHEMBL325050: inhibitor of S1PR1
Sphingosine 1-phosphate: inhibitor of S1PR1
CHEMBL184591: inhibitor of S1PR1
CHEMBL224623: inhibitor of S1PR1
CHEMBL186921: inhibitor of S1PR1
GNF-Pf-78: inhibitor of S1PR1, NCOA3
GNF-Pf-826: inhibitor of S1PR1, NCOA3
Thiocarlide: inhibitor of SCD; drug s of SCD
STERCULIC ACID: inhibitor of SCD
CHEMBL568131: inhibitor of SCD
CHEMBL594902: inhibitor of SCD
CVT-12012: inhibitor of SCD
CHEMBL576820: inhibitor of SCD
SCH-725737: inhibitor of SCN10A
944261-79-4: inhibitor of SCN10A
tiapride: inhibitor of SCN10A; drug s of SCN10A
CHEMBL1269882: inhibitor of SCN10A
CHEMBL1269883: inhibitor of SCN10A
SCH-725739: inhibitor of SCN10A
CHEMBL1271417: inhibitor of SCN10A
Rilpivirine: inhibitor of SCN10A
E-2050: blocker of SCN11A
lamotrigine: drug s of SCN11A; blocker of SCN11A
riluzole: drug s of SCN11A; blocker of SCN11A
